Organism: Drosophila melanogaster
Source: Alliance of Genome Resources disease annotations
Evidence codes: IEA electronic annotation

Associated genes (1):
- Akt (Akt kinase): implicated via orthology, IEA based on AKT1 (Hsa)

Disease: Cowden syndrome 6
A Cowden syndrome that has material basis in heterozygous mutation in the AKT1 gene on chromosome 14q32.3.
Identifier: DOID:0081002
Synonyms: Cowden disease 6; CWS6
Parent terms: is a autosomal dominant disease; is a Cowden syndrome
